LY6K (Homo sapiens): relations recorded in curated interaction databases

LY6K interacts with NPC1 (BioGRID) [PMID 33144569]; TGOLN2 (BioGRID) [PMID 35696571].